Phenotype: Overfolding of the superior helices
Species: Homo sapiens
Database: Human Phenotype Ontology gene annotations
Description: A condition in which the superior portion of the helix is folded over to a greater degree than normal.
Identifier: HP:0004453
Synonyms: Overfolding of superior helix
Parent terms: is a Overfolded helix

Genes with this phenotype in their diseases (6):
- BICRA (BRD4 interacting chromatin remodeling complex associated protein): Coffin-Siris syndrome 12 (OMIM:619325, 1/12)
- CACHD1 (cache domain containing 1): Davis-Wells syndrome (OMIM:621566, 1/2)
- FGFR2 (fibroblast growth factor receptor 2): FGFR2-related bent bone dysplasia (ORPHA:313855, very frequent)
- GNAI3 (G protein subunit alpha i3): auriculocondylar syndrome 1 (OMIM:602483)
- PLCB4 (phospholipase C beta 4): auriculocondylar syndrome 2 (OMIM:614669)
- SALL1 (spalt like transcription factor 1): Townes-Brocks syndrome 1 (OMIM:107480)
